Organism: Homo sapiens
Source: Enrichr library PheWeb 2019
Set type: genes mapped to variants associated with a trait
Resource: http://pheweb.sph.umich.edu/

Genes (20):
ABHD17A, ARAP2, CACUL1, CBLL2, CCDC13, CELF2, FAM181B, HECTD2, HHATL, KLHL40, MAP2K4, MN1, OR10K1, OR10K2, OR10R2, OR10X1, RP11-127H5.1, SNN, TMEM26, TXNDC11

Gene set: Other congenital musculoskeletal anomalies
